GO term: cyclin A2-CDK2 complex
Species: Macaca mulatta
Database: Gene Ontology annotations
Description: A protein complex consisting of cyclin A2 and cyclin-dependent kinase 2 (CDK2). Cyclins are characterized by periodicity in protein abundance throughout the cell cycle. Cyclin-dependent kinases represent a family of serine/threonine protein kinases that become active upon binding to a cyclin regulatory partner.
Identifier: GO:0097124
Parent terms: is a cyclin-dependent protein kinase holoenzyme complex
Aspect: cellular component
Evidence codes: IBA biological aspect of ancestor; IEA electronic annotation

Genes annotated directly (2):
- CCNA1 (cyclin A1): part of, IBA
- CCNA2 (cyclin A2): part of, IBA; IEA
